Organism: Homo sapiens
Source: Gene Ontology annotations
Aspect: biological process
Evidence codes: IEA electronic annotation; ISS sequence or structural similarity; TAS traceable author statement

Genes annotated directly (6):
- HAS2 (hyaluronan synthase 2): involved in, ISS; IEA
- HYAL2 (hyaluronidase 2): involved in, ISS
- INPP5K (inositol polyphosphate-5-phosphatase K): involved in, ISS; IEA
- NPPB (natriuretic peptide B): involved in, TAS PMID:14737067
- NPR1 (natriuretic peptide receptor 1): involved in, TAS PMID:14737067
- NPR3 (natriuretic peptide receptor 3): involved in, ISS

Genes annotated directly: involved in, IEA (4):
- ADORA2A (adenosine A2a receptor)
- EDNRB (endothelin receptor type B)
- GNAI2 (G protein subunit alpha i2)
- BTC (betacellulin)

GO term: positive regulation of urine volume
Any process that increases the amount of urine excreted from the body over a unit of time.
Identifier: GO:0035810
Synonyms: elevation of urinary volume; increase in urine flow
Parent terms: is a regulation of urine volume
